Pathway: cardenolide biosynthesis
Species: Homo sapiens
Database: Biocyc, Enrichment Map gene sets
Identifier: PWY-6032

Genes (2):
SRD5A1, SRD5A2
